GO term: allantoin catabolic process
Species: Canis lupus familiaris
Database: Gene Ontology annotations
Description: The chemical reactions and pathways resulting in the breakdown of allantoin, (2,5-dioxo-4-imidazolidinyl)urea.
Identifier: GO:0000256
Synonyms: allantoin assimilation; allantoin breakdown; allantoin catabolism; allantoin degradation
Parent terms: is a allantoin metabolic process; is a catabolic process
Aspect: biological process
Evidence codes: IEA electronic annotation

Genes annotated directly (1):
- ALLC (allantoicase): involved in, IEA
